PMC3980962 F1
Homo sapiens, Enrichr library PFOCR Pathways 2023

Study: PMC3980962
Set type: genes read from a pathway figure of a published paper
Resource: https://pfocr.wikipathways.org/

Genes (13):
- BMP4 (bone morphogenetic protein 4)
- FGF4 (fibroblast growth factor 4)
- HOXA1 (homeobox A1)
- LIF (LIF interleukin 6 family cytokine)
- NANOG (Nanog homeobox)
- OLIG2 (oligodendrocyte transcription factor 2)
- OTX1 (orthodenticle homeobox 1)
- RBL2 (RB transcriptional corepressor like 2)
- SOX2 (SRY-box transcription factor 2)
- SOX6 (SRY-box transcription factor 6)
- STAT3 (signal transducer and activator of transcription 3)
- TBX3 (T-box transcription factor 3)
- ZIC2 (Zic family zinc finger 2)
